erythrokeratodermia variabilis et progressiva 1
Homo sapiens, Rat Genome Database disease ontology annotations

An erythrokeratodermia variabilis that has material basis in heterozygous, homozygous, or compound heterozygous mutation in GJB3 on 1p34.3.

Identifier: DOID:0111195
Synonyms: EKVP1
Parent terms: is a erythrokeratodermia variabilis; is a autosomal dominant disease; is a autosomal recessive disease
Evidence codes: IAGP association of genotype and phenotype

Genes annotated directly (3):
- GJB3 (gap junction protein beta 3): IAGP from ClinVar; IAGP from OMIM; IAGP from ClinVar PMID:12165562; 5 more
- GJB4 (gap junction protein beta 4): IAGP from ClinVar PMID:25741868
- NIPAL4 (NIPA like domain containing 4): IAGP from ClinVar
